Glyoxylate and dicarboxylate metabolism
Drosophila melanogaster, FlyEnrichr library KEGG 2019

Set type: genes taking part in a curated pathway

Genes (33):
CG11291, CatB, KFase, AcCoAS, kdn, Irp-1B, CG9886, Agxt, ppl, CG10748, Irp-1A, Gs2, mAcon1, Gs1, CG14740, CG6415, CG10749, Cat, Acat2, Shmt, Gip, CG1236, Mdh1, CG7430, mAcon2,
CG32487, CG3999, Hao, CG5567, Mdh2, CG32488, CG5577, Acat1
